Organism: Homo sapiens
Source: ChEA3 tissue library, innate immunity
Content: genes co-expressed with the factor in samples of this tissue

Co-expressed genes (300):
BRI3, DPP7, ABHD17A, HOMER3, RNPEPL1, VPS18, USF2, SLC66A1, FAM20C, PWWP2B, GPX1, RENBP, CLN6, ABHD12, SLC2A8, GRN, IER5L, SPNS1, VEGFB, RFNG, AP2S1, SLC10A3, AMDHD2, DUSP23, MBD3,
TWF2, DNASE2, RIN3, MCRIP2, P2RY11, ASPSCR1, PPP1R37, IFI30, VAMP8, PLA2G15, GGA1, PPP4C, CISD3, GPAA1, LYPLA2, TNFRSF14, TMEM250, STARD3, BAX, NPC2, SHB, SLC8B1, ATOSB, VKORC1, HM13,
CHMP6, CYBA, TMUB1, FAM151A, FAM78A, PDXK, GSTO1, ATP6V0D1, GNPTG, BBLN, SH3TC1, CTSD, KREMEN2, UBTD1, RAB1B, EVA1B, PMPCA, SERF2, HPCAL1, SORBS3, HPS1, TMEM51, GBA1, GLMP, TPD52L2,
PLEKHO2, RGS10, FCGRT, TSPAN4, ITPK1, PRADC1, TOLLIP, GABARAP, RP11-178C3.1, ARL6IP4, CAPNS1, RBM42, ARPC4, NAGLU, SSBP4, CD63, MIER2, EEPD1, BRMS1, BLVRB, B3GAT3, FUOM, FERMT3, AGPAT2, SNF8,
FXYD5, KIAA2013, CHST13, ZNF703, SPI1, BTBD6, RALY, MAP3K11, CCNQ, LYL1, ABHD16B, ZNF524, DEXI, HS1BP3, ANKDD1A, ABI3, CTDSP1, MAP1S, COMMD5, NENF, ADAT3, TNFSF12, TPBGL, C3orf62, LYSET,
BIN1, ABTB1, SHARPIN, ENG, C8orf58, LMNA, RNASEK, SSNA1, MPDU1, CHCHD10, AGAP3, CARD19, TRAPPC1, UBXN11, LRFN4, POLR2J, SDSL, PARVB, EMC10, SURF1, ARF5, IRAK1, BCAP31, CEMP1, DGCR6L,
SLC49A3, GHDC, CORO7, SLC66A2, NOP10, EML3, NDUFA11, OAZ1, DOK1, KLF16, ZFYVE19, MTMR14, COPRS, BLOC1S1, KCNAB2, TESK1, CTDNEP1, HEXA, TMEM147, RNF166, LAPTM5, URM1, PGAP3, NUDT14, ADCK2,
C11orf68, ZNF668, SLC61A1, MELTF, TAFAZZIN, SCAMP4, PRXL2B, AURKAIP1, JTB, KIAA0930, UAP1L1, RNASET2, CFAP410, MPND, OR2AT1P, CTU1, SH3GL1, UBAC1, ARHGAP4, SNAI3, TPRG1L, PGAP6, CMTM3, PHAF1, TPRA1,
NTAN1, SERPINB6, GMFG, S100A6, LAMTOR4, EIF2B4, TMEM265, GAS2L1, CLTA, SCAMP2, CLEC3B, PPAN, SEMA6B, LY86, CPTP, SIRT6, MATK, IFFO1, LMAN2, EIF3K, TBXAS1, TRIM47, SRA1, TREML1, ZGLP1,
CLCN7, ST3GAL6, ANAPC2, HCST, IFI27L2, PLD3, EXOC3, LMF2, GAA, EMP3, CAMK1, PRELID3A, PPP1R12C, TMEM219, AUP1, MRPL54, DAGLB, MAP2K2, PHETA1, FAH, ULK3, CHCHD1, HEBP1, ARRB2, STAC3,
FAM50A, TMEM37, TPGS1, FO538757.1, ASCC2, ZFPM1, POLR2L, EFHD2, MRPL41, NOXA1, TUSC2, MPP1, CIB1, CALHM2, RHBDD3, CFL1, EDF1, RABL6, NDUFB7, HDAC11, AC090505.5, ARPC1B, DUS1L, ZNF579, NSUN5P2,
RAB32, RILP, IGFLR1, SDHAF2, TRAPPC2L, DGAT1, LGALS1, DNASE1L1, SGTA, SUMO3, ERGIC3, HSD17B14, PIGT, SERTAD1, TMEM150A, ARL2, PBDC1, ARMC9, TMEM141, CIROZ, PLOD3, COX6B1, MRPL28, ACP5, ARRDC2

Transcription factor: TFEB (transcription factor EB)
